Organism: Homo sapiens
Source: Enrichr library lncHUB lncRNA Co-Expression
Set type: genes whose expression correlates most with the named gene across public RNA-seq samples
Resource: https://amp.pharm.mssm.edu/lnchub/

Genes (100):
FOXE1, NKX2-1, TRMT9B, POU5F2, OR12D3, OR9Q2, OR5K3, GOLGA8S, DUOX1, LMO3, PLEKHG7, DUOX2, TAS2R13, OR5B17, FRMD3, OR4C13, OR5L2, LIPG, DGKZ, SLC26A4, KCNAB1, SLC26A7, CRYBG3, TAS2R50, FSCN2,
SLC4A5, CD79B, C11orf65, TMEM233, GOLGA8N, SNX5, IYD, SLC30A2, CCDC73, SLC36A3, NEBL, IL4, NPNT, LCN12, HOOK3, TG, GOLGA8B, ST6GAL2, GOLGA8A, PLPP3, PAX8, TRIM42, SLC9C1, FAM186A, SPMIP7,
C16orf89, OR8J3, LRTM3, TAS2R43, TSHR, SPATC1, SPIC, OTOS, TPMT, LRP8, PAPOLB, PBX3, GRIN2C, TAS2R46, VSTM4, RSPH6A, TXNL1, MMACHC, CD200R1L, INPP5J, GCNT7, LPCAT2, GLRA4, OCLM, SLC25A29,
CCDC192, TAS2R30, FBF1, HHEX, TNFRSF17, ANKRD36C, OR8I2, SPDYE5, LRRC2, MT1F, HIRA, WDR41, GTF2A2, MGAT4D, DIO2, TAS2R39, PDE8B, EPOR, DUOXA1, RIOX2, TPO, HMHB1, CC2D2B, POU2AF3, OR4K5

Set: LINC01360
